# cholangiocarcinoma

Organism: Homo sapiens
Source: Harmonizome dataset GeneRIF Biological Term Annotations
Set type: biological term
Association: gene-biological term associations from literature-supported statements describing functions of genes
Measurement: association by literature curation

Genes (258):
SKP2, FLT1, SOX4, MMP9, MST1, AICDA, MMP2, MUTYH, EPHA2, NQO1, MARCKS, HSPA5, VIM, MIR101-1, NR1H4, VEGFC, MUC2, CKS1B, RASSF1, S100A2, ECM1, PPARG, TNFRSF10A, GNMT, MET,
PTGER1, PRSS2, WTAP, AANAT, CCT3, PLK2, NAT1, TNF, CTNNBIP1, MBD2, GATA6, MFGE8, SHH, PTGS2, EIF4EBP1, TFF1, SERPINA1, SAFB, FGFR2, HOMER1, IDH1, PRSS1, PTK7, SNAI1, MUC4,
MMP7, EZR, EGFR, HDAC1, RHOC, HSPA4, GRN, SMYD3, HBEGF, CKAP4, AKT1, CCN4, BMI1, SFN, PDCD4, HDC, CHRM3, DCN, MAP2K1, CD44, TTR, RARG, MIR205, ARG1, S1PR2,
TNFSF10, ASMT, TYMP, PTK2, FSCN1, TFF2, CDX2, MSH2, PPARD, TFF3, ADIPOR1, PRKAR1A, S100P, LEF1, MYC, CCN2, PAWR, BRAF, GABBR1, AQP1, USP14, KRT19, BIRC5, CDH17, ABCC2,
SNAI2, VEGFA, CREB1, NAT2, TGFB1, KLRK1, ITGA6, L1CAM, GLI1, CTNNB1, OSBPL7, DAPK1, MIR373, MTF1, MMP1, SOCS3, ABCG2, FABP5, IGF2BP3, CDKN2B, MIR146A, CTNND1, TP53BP1, SLC29A1, CEACAM1,
PIK3CG, GAB1, HDGF, MSX2, ITGA5, CXCL12, CEACAM3, SRRT, CAPNS1, MAP2K2, ERBB2, RPSA, PRKCI, CYP2E1, PDGFD, MIR214, LDHA, ITGB1, PPIA, HMGA2, WWOX, GOPC, CD274, MAOA, MIR29B1,
CDKN1B, CDKN2A, AGR3, PRKCA, PBK, PTEN, RUNX3, NHERF1, TAC1, RPS6KB1, MAPK8, PRDM2, MMP3, GLP1R, CDH1, MUC1, HDAC6, POSTN, CD151, MICA, NFATC2, BMP7, CKS2, CD24, SCTR,
IDH2, EZH2, MAPK3, ROS1, DMAP1, MAPK14, HRH3, LAPTM4B, TERT, BECN1, SLC22A1, MTHFR, NCOA3, FASLG, S100A9, POU5F1, ASPH, SLC38A1, F2RL1, PROM1, LGALS3, S100A4, KRAS, SOX2, NFE2L2,
CXCR4, NGF, CCND1, CAPG, EPCAM, MIR25, STAT3, PGF, GNAS, ANXA1, PSMD10, PDGFA, HPSE, CDH2, IL6R, EPHB2, FOXC2, RNU2-1, DUSP1, PTP4A3, MIR204, ERBB4, LCN2, DNMT3B, SPATA20,
TP53, MCL1, FHIT, CYP2A6, NOTCH1, PTPN3, ANGPT2, SMAD7, SLC2A1, MIR200C, MME, MTSS1, SALL4, PIK3CA, IL6, AFP, MCM3AP, MIR21, MTA1, DNMT1, RAD51AP1, OSBP2, PYCARD, PRDX1, RECK,
RRM1, SPP1, PDGFB, ERBB3, ANXA2, RRM2B, MIR221, MTOR
